DIHYDROXIDINE
Homo sapiens, DGIdb

Targets (8):
- ALOX15B (arachidonate 15-lipoxygenase type B): DTC
- CYP1A2 (cytochrome P450 family 1 subfamily A member 2): DTC
- CYP2C19 (cytochrome P450 family 2 subfamily C member 19): DTC
- CYP2D6 (cytochrome P450 family 2 subfamily D member 6 (gene/pseudogene)): DTC
- EHMT2 (euchromatic histone lysine methyltransferase 2): DTC
- HPGD (15-hydroxyprostaglandin dehydrogenase): DTC
- HSD17B10 (hydroxysteroid 17-beta dehydrogenase 10): DTC
- KDM4E (lysine demethylase 4E): DTC
